phosphatidylinositol 3-kinase complex, class III, type II
Schizosaccharomyces pombe, Gene Ontology annotations

A class III phosphatidylinositol 3-kinase complex that is involved in vacuolar protein sorting (VPS) via endosomes. In budding yeast, this complex consists of Vps30p, Vps34p, Vps38 and Vps15p.

Identifier: GO:0034272
Parent terms: is a phosphatidylinositol 3-kinase complex, class III
Aspect: cellular component
Evidence codes: EXP inferred from experiment; IBA biological aspect of ancestor; IDA direct assay; NAS non-traceable author statement

Genes annotated directly (4):
- atg6 (beclin family protein): part of, IDA PMID:31941401; EXP PMID:34499173; NAS PMID:34499173; IBA
- pik3 (phosphatidylinositol 3-kinase Pik3): part of, IDA PMID:31941401; EXP PMID:34499173; NAS PMID:34499173; IBA
- vps15 (serine/threonine protein kinase Vps15): part of, IDA PMID:31941401; EXP PMID:34499173; NAS PMID:34499173; IBA
- vps38 (phophatidylinositol 3-kinase complex subunit Vps38): part of, IDA PMID:31941401; EXP PMID:34499173; NAS PMID:34499173; IBA
